Organism: Rattus norvegicus
Source: Rat Genome Database disease ontology annotations
Evidence codes: ISO sequence orthology

Genes annotated directly (1):
- Spag1 (sperm associated antigen 1): ISO from OMIM; ISO from ClinVar PMID:16199547

Disease: primary ciliary dyskinesia 28
A primary ciliary dyskinesia that is characterized by autosomal recessive inheritance with outer and inner dynein arm defect, recurrent upper and lower airway disease, bronchiectasis, and decreased fertility and has material basis in homozygous or compound heterozygous mutation in the SPAG1 gene on chromosome 8q22.
Identifier: DOID:0110607
Synonyms: CILD28; primary ciliary dyskinesia 28 with or without situs inversus; SPAG1-RELATED DISORDERS
Parent terms: is a primary ciliary dyskinesia
